Organism: Homo sapiens
Source: ChEA3 tissue library, prostate
Content: genes co-expressed with the factor in samples of this tissue

Co-expressed genes (300):
C5AR2, CACNA1A, TRIM72, SAG, CA5A, ZBTB8B, KIF6, RP11-111M22.2, CTCFL, LRRC57, ZNF556, ZNF793, SLC7A14, CACNG8, C2orf81, MEFV, NIBAN3, TRIM73, BCAS4, ZNF382, ZC3H12D, ZNF674, ZNF665, TMEM266, PCDHB1,
ZNF8, WDR31, ZNF554, SLC60A2, P2RX5-TAX1BP3, RP11-307A17.2, RAD51D, FAM227A, RPS6KA5, TSLIG3C, KIR3DX1, ZNF70, AP4S1, ZNF788P, ORAI2, PLA2G4C, NANOG, GABPB2, USHBP1, SLC35E3, HCAR1, DNAAF1, MORN3, ZBTB8A, ZNF506,
IKZF3, PTGES3L, ZNF101, CRYBB2P1, MTO1, TRMT9B, ABCC9, HINFP, MYO15A, TCF23, CATSPERG, CCR4, HERC2P8, RP5-1000K24.2, FAM221A, ANKS4B, HERC2P5, FCAR, ZNF774, ZNF383, CFAP97D1, TAF8, TSPAN10, ZNF347, SLC14A2,
ATP1A4, PCDHA4, AC156455.2, FOXL2NB, RNF125, RNFT2, KLHL33, CYB5R5, KLHL6, CCDC30, ZNF527, ZNF850, DRC8, SLC24A4, GPR155, RILPL1, RP11-74M13.4, ARL10, TOGARAM2, TLCD2, IDO2, MCF2L2, LRRC74B, CHST12, RPP14,
C5AR1, PGBD4, CFAP221, ZNF660, DAPK2, ZNF234, TCEANC2, C4orf36, IL12RB1, ZNF766, SLFN12L, ZNF557, COL28A1, CHRNA7, MLANA, GEMIN6, CHST6, PAAF1, PPP5D1P, SPN, ZNF200, ZNF611, NKAP, ZBTB25, ACBD7,
ZDHHC15, ZKSCAN3, SLC28A2, MRPS17P1, SLC27A5, SLC4A8, OLA1P3, LCTL, AP1M1, HYKK, ABRAXAS1, CSF2RA, SLC1A6, WHAMMP3, CTC-281F24.3, CORIN, LRMDA, ZNF667, ZFP14, ZNF445, GPALPP1, SPEF2, DCDC1, RP11-455G16.1, RP11-286N22.8,
PDE4C, C4BPB, TCAF2, TMEM192, AL023806.1, RP11-551L14.4, HELB, OR7D2, ZNF891, RP11-10O17.1, ITK, ZNF519, GTF2IRD2, ALG11, NMNAT1, CRPPA, KCNJ5, THAP6, KLRD1, LINC02210, ORC4, CCL22, RBM22P2, TTC7B, AC073065.3,
ZNF670-ZNF695, TEX9, ZNF570, ASPA, TIPE1, KIAA2012, CTD-2245F17.3, ATCAY, ZNF431, PDZD7, TMEM116, SCRG1, SANBR, EYS, ZNF829, LAIR1, ACKR2, GPR82, ZNF333, PDE6A, CDC20B, WTIP, NLRP12, ZNF791, SSTR2,
GADL1, MSH5, ATP6V0A2, ANKLE1, ODF2L, CCDC122, RP11-153M7.3, NPFFR1, KCNE4, C12orf76, RILPL2, ABCA9, ZNF26, OPHN1, DLEU1, KCNV1, MGAT4C, ZNF785, ZNF283, ZNF268, NRDE2, NUGGC, ACOT11, CCDC125, DISP2,
MYLK3, PARP15, GYG2P1, GPLD1, ASB3, GPR137C, C8orf34, FFAR2, ZC3H11D, ABCB5, PPP2R2B, TRMT10B, LTO1, FAM241A, DMAC2L, AGO3, CTD-2521M24.4, OPA3, ZSCAN5A, FAM228B, XKR4, KYNU, DPY19L2P2, ALG14, LRRC2,
DDX25, EFCAB6, KLF8, CDKL5, ZNF19, PTCHD1, LRRD1, ZNF470, TMEM236, NEK5, RP11-586D19.1, STK33, ATP10B, ZNF568, RABGAP1L, MACROD2, HIF3A, TMC2, TMEM45A, RPAP2, TRAPPC2, MIPOL1, TMEM213, EPPIN, KPNA5,
ADH4, CEP89, CTD-2554C21.2, RPL32P3, GALR1, PEX26, GSG1, ZNF426, OPRD1, ZNF546, ACTR3C, LRCH3, ADGRE2, GNRHR2, SULT1B1, MTRFR, C3orf62, C15orf40, CEP112, MAGI2, MBD5, WDPCP, KIAA1328, STRC, CYP27C1

Transcription factor: ZNF713 (zinc finger protein 713)
